Organism: Mus musculus
Source: miEAA, miRTarBase mature

microRNAs (18):
mmu-miR-129-1-3p, mmu-miR-129-2-3p, mmu-miR-297a-5p, mmu-miR-297b-5p, mmu-miR-297c-5p, mmu-miR-3064-5p, mmu-miR-3085-3p, mmu-miR-3087-3p, mmu-miR-3110-5p, mmu-miR-345-3p, mmu-miR-3470a, mmu-miR-466d-5p, mmu-miR-466i-5p, mmu-miR-466k, mmu-miR-466l-5p, mmu-miR-488-3p, mmu-miR-5107-5p, mmu-miR-5125

microRNA set: Nwd1
